Organism: Homo sapiens
Source: ChEA3, GTEx co-expression library
Content: the 300 genes whose expression follows the factor's most closely across GTEx samples

Co-expressed genes (300):
PHC3, ZNF136, TAF1, ZNF12, XRN1, ZKSCAN8, MYSM1, PTPA, SEC24B, NIPBL, SHPRH, ZC3H7A, RIC1, ZNF224, NAA38, NFAT5, PHIP, ZNF343, ELOB, INO80D, ZNF699, CTDSPL2, NPAT, PRP4K, FNBP4,
GON4L, AFF1, STAG1, TENT2, SPEN, KMT2E, DENND4C, BCLAF1, DENND6A, MED13L, RICTOR, ANKRA2, EVI5L, FTX, ATXN3, MRPL28, SMC5, PIN1, LSM4, CHD9, ANTKMT, PIK3CA, THOC2, ATP6V1F, UHRF2,
BTAF1, EBLN2, ARNT, CAPN7, OCLM, SP3, AFF4, SCAF11, SCAF8, SMAD5, STAG2, LENG8-AS1, MKLN1, PPIG, TXNL4A, ERI3, ZNF654, DICER1, PTAR1, VPS13B, ZNF428, UBE2Q2P1, SMAD4, ARID4A, ZNF383,
DGCR6L, DHX15, KLF9, ARID1B, GLUD1P3, ELF1, WRN, DHX38, PDE6D, SSNA1, NCOA3, ABHD8, MTX3, TMEM219, ZNF808, KLHDC3, NUP160, CWC22, BNIP2, CMC2, WASHC4, FHIP2A, BRWD3, CHD2, COX7A2,
AURKAIP1, ZNF397, ZBTB8A, SERP2, DEK, SRSF10, MTR, MIEN1, ATRX, ZFTRAF1, ZNF773, CENPC, HDAC11, ZNF317, PPP1R7, ZNF26, ZNF354B, TNKS2, NR4A2, KHNYN, PUM1, PKN2, PHF3, ZNF665, ANKHD1,
DDX46, ERCC6L2, ZXDA, MAP2K2, FIBP, UBE2M, TAF2, ASRGL1, PBRM1, FUBP1, TTC32, HIPK3, LSM8, FOXJ2, RC3H2, MAML2, MON1A, XPC, ATAD2B, FAM91A1, PIGL, RAB3GAP2, AZIN2, ADORA1, ANAPC11,
NUP54, ZNF256, RNF217, STK32C, MLST8, MED23, DISP3, MCM9, SUGP1, MRE11, ZNF852, ARMCX5, CREBZF, AMZ2, NAP1L4, IQCE, KCTD13, TRIM56, CCNT1, TADA3, FBXL19, C1orf122, ZNF417, AKAP8, MBD3,
ZNF845, NUP153, PDXK, ZC3HAV1L, MAP3K2, DCAF16, ALG10B, HSPBP1, RNF169, SH3GL3, LRIG2, ANKRD19P, SIN3A, RFX4, THOP1, LRIG3, TRPM7, BSCL2, ZNF800, LINC00630, ZNF322, LNPEP, PRRC2C, TUSC2, MKKS,
ZFP36L2, SOCS4, BDP1, NME5, CST3, LSM14A, KLHDC9, COPE, SEC14L1P1, TRAPPC2L, UBL5, POLR2I, CDKAL1, ZBTB16, ZNF548, ATP7A, PER1, RBM27, CCDC106, FOXO3, RND2, ZNF705EP, CHD6, DDX25, LATS1,
CCDC50, EMSY, BSG, ABCB9, SNORA63B, PPP6R3, PTDSS2, YWHAE, ZBED5, PITRM1-AS1, SLC39A3, NEMP1, SRSF4, SLC30A7, HSBP1, NFX1, ZNF134, METTL26, ATF7, EVC2, TRIM4, PPIL4, DDA1, TRAF6, HMOX2,
DNAL4, MSI1, BTRC, PCF11, SETD5, MBNL1, GIT1, NF2, ZNF45, GAS2L1, COPS9, UROS, GPR137, FAM181A, CHCHD6, SURF2, WDFY1, DESI1, RNPC3, CDIP1, ZNF805, MLF2, CNOT2, SWAP70, ZSCAN25,
ZNF292, KRR1, CSMD1, MAML1, DDX6, WHAMM, TCEAL5, PHYHIPL, ZNF81, ROGDI, C19orf25, MPC2, PRPF40A, PINK1, BAP1, COPRS, UBE4A, FOXJ3, TMEM43, DYNLL2, CCDC92, N4BP2L2, TCEA2, ZNF3, ZNF550

Transcription factor: ZNF791 (zinc finger protein 791)
